Organism: Homo sapiens
Source: DisGeNET, curated associations
Class: Neoplastic Process

Associated genes (5):
- CSF3 (colony stimulating factor 3): score 0.30; CTD; 1 papers
- DMD (dystrophin): score 0.30; CTD; 1 papers
- HMGA1 (high mobility group AT-hook 1): score 0.30; CTD; 1 papers
- PTGS2 (prostaglandin-endoperoxide synthase 2): score 0.30; CTD; 1 papers
- USP18 (ubiquitin specific peptidase 18): score 0.30; CTD; 1 papers

Disease: Leiomyosarcoma, Epithelioid
UMLS: C0205815
